# SOX2-20726797-SW620-HUMAN

Organism: Homo sapiens
Source: Harmonizome dataset ChEA Transcription Factor Binding Site Profiles
Set type: transcription factor binding site profile
Association: gene-transcription factor binding site profile associations from low-throughput or high-throughput transcription factor functional studies
Measurement: association by data aggregation

Genes (2374):
AADAC, AADAT, AAK1, AARS1, ABCB1, ABCC3, ABCC5, ABCG1, ABCG2, ABHD10, ABHD12, ABHD12B, ABLIM1, ABLIM3, ACACA, ACAD11, ACADSB, ACAT1, ACOT2, ACOT9, ACOXL, ACSL1, ACSL5, ACSM3, ACSS1,
ACTN4, ACVR1, ADA, ADAM10, ADAM17, ADAMTS18, ADAP1, ADARB1, ADAT1, ADAT2, ADCY7, ADGRE2, ADGRF1, ADGRG6, ADGRL1, ADIRF, ADPRM, ADRA2A, ADSL, AFAP1L2, AFF1, AGO2, AGO4, AGPAT5, AGR2,
AGR3, AGRN, AGTPBP1, AHNAK, AHR, AIF1L, AIG1, AJUBA, AK5, AKAP11, AKAP12, AKAP13, AKR1B1, AKR1B10, AKT1S1, ALAD, ALDH1A1, ALDH1A3, ALDH3A2, ALDH3B1, ALDH5A1, ALKBH6, ALKBH8, ALOX5, ALPK3,
AMT, AMZ2, ANKH, ANKIB1, ANKRD10, ANKRD22, ANKRD37, ANKRD50, ANO1, ANTXR1, ANTXR2, ANXA10, ANXA13, ANXA4, ANXA5, ANXA9, AP1M2, AP1S2, AP1S3, AP2B1, AP3M2, APCDD1, APEX2, APOBEC3B, APOBEC3C,
APOC1, APOC2, APOH, APOL1, APOL6, AQP3, AQP5, AQR, ARAF, ARAP2, ARAP3, ARB2A, AREG, ARFGEF1, ARG2, ARHGAP18, ARHGAP23, ARHGAP27, ARHGAP32, ARHGAP35, ARHGAP42, ARHGDIB, ARHGEF10, ARHGEF26, ARHGEF28,
ARHGEF3, ARHGEF4, ARID3A, ARID5B, ARL14, ARL5B, ARL6IP5, ARMCX3, ARMCX6, ARNT2, ARSD, ARSJ, ARSL, ASAH1, ASAP1, ASAP2, ASB4, ASB9, ASCL2, ASF1A, ASH1L, ASH2L, ASL, ASNS, ASPH,
ASPHD1, ASPSCR1, ASS1, ATAD2, ATF3, ATF4, ATF5, ATF7IP, ATF7IP2, ATL1, ATM, ATMIN, ATP10B, ATP11C, ATP1B1, ATP2A2, ATP2A3, ATP2B1, ATP2B4, ATP6AP1, ATP6AP2, ATP6V1A, ATP6V1B2, ATP9A, AURKB,
AXL, B3GALNT1, B3GLCT, B4GALT1, B4GALT6, B9D1, BACC1, BAG4, BAIAP2L1, BAIAP2L2, BAMBI, BATF, BBLN, BCAP31, BCAR3, BCAS1, BCL6, BCORL1, BCR, BEX2, BEX3, BEX5, BGN, BHLHE40, BHLHE41,
BIK, BIN3, BIRC5, BIVM, BKGD, BLCAP, BLMH, BLTP1, BLVRB, BMAL2, BMP2, BMP2K, BMP4, BMP5, BMP7, BMPR2, BNIP3L, BOD1L1, BOK, BORCS5, BRCC3, BRD7, BRF2, BRI3, BRPF3,
BRWD1, BSCL2, BSG, BSPRY, BST2, BTBD16, BTC, BTG1, BTG2, BTG3, BTNL9, C14orf132, C16orf46, C16orf54, C17orf67, C19orf12, C19orf33, C1orf115, C1orf116, C1orf21, C1orf210, C1QBP, C2CD2, C2CD5, C3orf38,
C4BPB, C6orf120, C6orf141, C6orf15, C6orf89, C8orf76, CA12, CA13, CA2, CA5BP1, CA6, CAB39L, CABLES1, CACHD1, CACNA2D4, CALB1, CALB2, CALD1, CALHM3, CALML4, CAMK1, CAMK2D, CAMK2N1, CAP2, CAPG,
CAPN12, CAPRIN2, CARD6, CARHSP1, CARMIL1, CARS1, CASP4, CASP6, CASP7, CAV1, CAVIN1, CAVIN2, CAVIN3, CBFB, CBLC, CBR1, CBX2, CBX4, CBX6, CCAR2, CCDC174, CCDC25, CCDC34, CCDC51, CCDC66,
CCDC69, CCDC77, CCDC82, CCDC88A, CCDC92, CCL14, CCL20, CCNB1IP1, CCNE1, CCNE2, CCRL2, CCSER2, CD109, CD14, CD163L1, CD24, CD36, CD44, CD55, CD59, CD82, CD99, CDADC1, CDC14B, CDC23,
CDC42BPA, CDC42EP2, CDC42EP4, CDC42EP5, CDC42SE2, CDC50B, CDCA2, CDH13, CDIN1, CDKAL1, CDKL5, CDKN1C, CDKN2B, CDKN2C, CDON, CDR2, CDS1, CDYL, CEACAM1, CEACAM6, CEBPD, CELF1, CEMIP, CENPF, CENPN,
CENPW, CEP120, CEP128, CEP170, CEP44, CEP57, CEP72, CERS6, CETN2, CFAP184, CFAP300, CFB, CFDP1, CFH, CFLAR, CFTR, CGGBP1, CGN, CGNL1, CHAC1, CHD2, CHFR, CHMP2A, CHMP4B, CHMP7,
CHN1, CHN2, CHORDC1, CHRAC1, CHST11, CHST13, CHST15, CHST4, CHST5, CHURC1, CIBAR1, CITED1, CKB, CLASP2, CLCC1, CLDN1, CLDN11, CLDN2, CLDN3, CLDN4, CLDN7, CLEC2D, CLEC3A, CLIC3, CLIC4,
CLIC5, CLIP1, CLIP4, CLMN, CLN6, CLOCK, CLTA, CMAS, CNDP2, CNIH3, CNKSR3, CNN3, CNOT12, CNOT7, CNPY2, COBL, COBLL1, COL16A1, COL17A1, COL4A2, COL6A1, COL8A1, COL9A3, COLGALT2, COMT,
COQ10A, CORO2A, CPEB2, CPNE8, CPVL, CRABP2, CRACR2B, CREB3L1, CRIM1, CRIP1, CRIP2, CRMP1, CRNKL1, CRYBB2, CRYBG1, CRYL1, CSGALNACT2, CSNK1D, CSNK1E, CSNK2A2, CSPG5, CSRP2, CST6, CST7, CSTB,
CTBS, CTPS2, CTSB, CTSD, CTSH, CTSL, CTSS, CTSV, CTSZ, CTTNBP2NL, CUEDC1, CUL4A, CUX1, CXCL1, CXCL16, CXCL3, CXCL6, CXorf38, CYB5A, CYB5B, CYB5D1, CYB5D2, CYBRD1, CYP1B1, CYP2J2,
CYP3A5, CYP3A7, CYRIB, CYTH3, DAB2, DAB2IP, DANCR, DAPK1, DAPP1, DBN1, DBNDD2, DCBLD2, DCP1B, DCP2, DCTN6, DCUN1D4, DDAH1, DDIT3, DDIT4, DDX17, DDX19A, DDX19B, DDX28, DEFB1, DEGS2,
DENND10, DENND10P1, DENND2D, DENND5A, DEPDC1B, DEPDC7, DERL1, DESI2, DGAT1, DGCR11, DGCR2, DGKH, DGKQ, DHRS2, DHRS3, DHRS9, DIAPH1, DIP2C, DIPK1A, DIPK2A, DIXDC1, DLG4, DLGAP1, DLGAP5, DLX1,
DMKN, DNAAF9, DNAH14, DNAJA4, DNAJB14, DNAJB9, DNAJC12, DNAJC18, DNAJC5, DNAJC6, DNASE1L1, DNASE2, DNM1, DNTTIP1, DOCK11, DOCK4, DPP4, DPP7, DPYD, DPYSL3, DSC2, DSCC1, DSP, DST, DTD2,
DTX3L, DTX4, DUSP14, DUSP23, DUSP4, DUSP5, DVL2, DYNC1LI1, DYRK2, DYRK3, DYRK4, E2F8, ECI2, EDC4, EDN1, EEIG2, EFNA4, EGFR, EGLN2, EGR3, EHD2, EHF, EIF2S1, EIF2S3, EIF3H,
EIF4E2, EIF4EBP1, ELAPOR2, ELAVL2, ELF2, ELF3, ELK3, ELL2, ELL3, ELMO3, ELOVL1, ELOVL5, ELOVL7, ELP3, ELP5, EME2, EMILIN2, EML4, EMP3, EMSY, EN2, ENAH, ENC1, ENO3, EPAS1,
EPB41L1, EPB41L2, EPDR1, EPHA1, EPHA4, EPHB2, EPHB4, EPHB6, EPHX4, EPM2AIP1, EPN3, EPPK1, EPS8L1, EPS8L2, ERAP2, ERBB2, ERC1, ERCC1, EREG, ERF, ERI1, ERICH1, ERLIN2, ERMP1, ERRFI1,
ESAM, ESF1, ESPL1, ESRP2, ETNK1, ETS1, ETS2, ETV1, ETV5, ETV6, EVA1C, EVL, EXOSC6, EXT1, F11R, F13A1, F2R, F5, F8A1, FABP5, FADS1, FAHD2A, FAIM, FAM110C, FAM111A,
FAM120A, FAM120B, FAM120C, FAM13A, FAM13C, FAM167A, FAM171A1, FAM216A, FAM234B, FAM24B, FAM27C, FAM3A, FAM3B, FAM3C, FAM3D, FAM43A, FAM50A, FAM89A, FAM91A1, FANCD2, FANK1, FAR2, FARP1, FARP2, FAS,
FAXC, FBLN1, FBP1, FBXL16, FBXL2, FBXO17, FBXO3, FBXO30, FBXO31, FBXO32, FCHO2, FDFT1, FER1L4, FERMT2, FEZ2, FGD5, FGF18, FGF3, FGFBP1, FGFR1, FGFR1OP2, FGFR2, FGFR3, FHL1, FHOD3,
FIBCD1, FJX1, FKBP11, FKBP14, FKBP1B, FKBP7, FLJ44896, FLRT3, FLVCR2, FMNL2, FMR1, FN1, FNDC3A, FNDC3B, FNTA, FOLR1, FOXA1, FOXA2, FOXC1, FOXD1, FOXF2, FOXL2, FOXN3, FOXO1, FRK,
FRMD4A, FRMD4B, FRMD6, FRY, FSCN1, FUCA1, FUT2, FUT8, FXYD6, FYN, FZD10, FZD3, FZD6, FZD7, G0S2, G2E3, G6PD, GAB1, GAB2, GABARAPL1, GABBR1, GABPB1-IT1, GABRP, GADD45A, GADD45B,
GAL, GALE, GALNS, GALNT10, GALNT12, GALNT14, GALNT18, GALNT3, GALNT4, GALNT5, GALNT6, GAP43, GAPDHS, GAREM1, GAS2L1, GAS6, GASK1B, GATA2, GATA3, GATA6, GBE1, GBP2, GBP3, GCFC2, GCLM,
GCNT3, GDA, GDAP1, GDE1, GDF11, GDI1, GDPD1, GEMIN7, GFRA3, GFUS, GGH, GID8, GIPC2, GJB2, GJB3, GJC1, GK, GLCE, GLG1, GLIS2, GLOD4, GLRX, GLS, GLS2, GLUL,
GNA14, GNA15, GNAS, GNB2, GNB5, GNE, GNG12, GNG2, GNG4, GNPDA2, GNS, GOLGA7, GOLGA8A, GOLT1A, GOPC, GPATCH2L, GPC4, GPR137B, GPR160, GPR37, GPR87, GPRASP2, GPRC5A, GPT2, GPX2,
GPX3, GPX7, GRB14, GRHL1, GRHL2, GRN, GRPEL2, GRTP1, GSDME, GSN, GTF2H2, GTF2I, GUF1, GULP1, GXYLT1, GYS1, GZMB, H2AC18, H2AC6, H2AJ, H2BC12, H2BC12L, H2BC21, H2BC5, H2BC6,
H2BC7, H2BC9, H3C10, HACD1, HACD2, HACE1, HADH, HAS2, HAS3, HAUS6, HBEGF, HBP1, HCCS, HCG11, HDAC4, HDAC9, HDDC2, HDGFL3, HDLBP, HEG1, HENMT1, HEPH, HERPUD2, HES6, HEY1,
HHEX, HINT3, HIPK2, HKDC1, HLA-DQB1, HLA-E, HLCS, HLTF, HMGA2, HMGN5, HMMR, HNF1B, HNF4G, HNMT, HNRNPA1, HNRNPH3, HOMER3, HOXA11-AS, HOXA13, HOXA2, HOXA5, HOXA7, HOXB3, HOXB9, HOXC10,
HOXC13, HP, HPGD, HS3ST1, HSD11B2, HSD17B1, HSD17B2, HSD3B1, HSF2, HSPA12A, HSPA13, HSPA1A, HSPA1B, HSPA2, HSPA4L, HSPA5, HSPD1, HTATIP2, HTRA1, HUS1, HYCC1, ICAM2, ICE2, ICMT, ID2,
IDS, IER5, IER5L, IFI27, IFI35, IFI44, IFI6, IFIT1, IFIT2, IFITM1, IFNGR1, IFNLR1, IFRD1, IFT38, IFT56, IFTAP, IGDCC4, IGF1R, IGF2BP1, IGFBP2, IGFLR1, IGSF3, IKBIP, IL15, IL15RA,
IL17D, IL17RD, IL1R2, IL1RN, IL20RA, IL22RA1, IL23A, IL27RA, IL6ST, ILDR1, INF2, INHBB, INHBE, INPP4B, INPP5F, INTS10, INTS13, INTS9, IP6K2, IQCE, IQGAP1, IQGAP2, IRAK1, IRAK1BP1, IRF1,
IRF6, IRF7, IRF9, IRS1, IRX2, ISG15, ISL1, ISL2, ISM1, ISOC2, ITGA3, ITGA5, ITGAV, ITGB5, ITGB8, ITM2C, ITPKA, ITPR2, ITPR3, ITPRIP, IVNS1ABP, JAG1, JCAD, JDP2, JPH1,
JPT2, JUN, JUP, KALRN, KARS1, KAT6A, KATNAL1, KBTBD11, KBTBD7, KCMF1, KCNE3, KCNK1, KCNMB4, KCNQ1, KCTD1, KCTD12, KCTD15, KCTD6, KDELR2, KDM5B, KIAA0586, KIAA1549, KIAA1586, KIF14, KIF15,
KIF16B, KIF21B, KISS1R, KITLG, KIZ, KLF12, KLF2, KLHL15, KLHL3, KLHL42, KLHL5, KLK10, KLK11, KLK6, KLRC4, KNL1, KRABD4, KRAS, KRR1, KRT13, KRT17, KRT20, KRT40, KRT6A, KRT7,
KRT86, KRTAP2-1, KRTCAP3, KYAT1, L1CAM, LACTB2, LAMA3, LAMTOR3, LAPTM4A, LAPTM5, LARGE1, LARGE2, LARP6, LARS2, LAT, LATS2, LBH, LCK, LCN2, LCOR, LCP1, LEF1, LEMD1, LEPR, LEPROTL1,
LETM2, LETMD1, LGALS1, LGALS4, LGALS8, LGR4, LGR6, LHFPL6, LHX6, LIMA1, LIMS2, LINC00205, LINC00526, LIPG, LITAF, LIX1L, LMCD1, LMNA, LMO2, LMO4, LNX1, LNX2, LOC146795, LOC153546, LOC283357,
LOC286052, LOC286191, LOC374443, LOC389906, LOC642236, LOC644450, LOC653080, LOC93622, LONRF1, LOXL2, LOXL3, LOXL4, LPAR5, LPCAT2, LPXN, LRATD2, LRG1, LRP10, LRP4, LRP8, LRRC1, LRRC34, LRRC57, LRRFIP1, LSP1,
LSR, LTV1, LUC7L, LXN, LY6E, LY75, LYAR, LYN, LYSMD2, LYZ, LZIC, MACROH2A1, MACROH2A2, MAGEA12, MAGEA3, MAGEA6, MAGED2, MAK16, MAL2, MALL, MAML3, MAN2A2, MANEA, MANSC1, MAOA,
MAOB, MAP1B, MAP2K6, MAP3K1, MAP3K8, MAP4K4, MAPKAPK3, MARVELD1, MATCAP2, MBIP, MBNL2, MBOAT2, MBOAT7, MBP, MCC, MCFD2, MCM8, MCPH1, MCTP1, MECOM, MED23, MED29, MED30, MED31, MEIS2,
MELTF, MET, METAP1, METAP2, METRNL, METTL16, METTL17, METTL3, MEX3C, MFAP2, MFNG, MGAT4B, MGLL, MGMT, MGST2, MIB1, MICAL2, MICALL2, MICB, MID1, MID1IP1, MIGA1, MIR21, MIR9-1HG, MIS18A,
MIS18BP1, MKRN2, MKX, MLF1, MLKL, MLLT11, MLLT3, MLLT6, MLPH, MMD, MME, MMEL1, MMP7, MMRN2, MNAT1, MND1, MNS1, MOB3B, MOB3C, MON1B, MORC4, MORN4, MOSPD1, MPHOSPH6, MPZL2,
MRAP2, MRM3, MRPL13, MRPL38, MRPL52, MRPL58, MSI2, MSL3, MSLN, MSRB3, MSX1, MT1F, MT1G, MT1H, MT1X, MT2A, MTARC1, MTCL1, MTFR2, MTG2, MTHFD1L, MTIF3, MTMR10, MTSS1, MTURN,
MTUS1, MUC13, MUC20, MVP, MX1, MXRA7, MYADM, MYB, MYBBP1A, MYCBP2, MYEF2, MYEOV, MYH10, MYH14, MYH7B, MYL5, MYL6B, MYLIP, MYLK, MYO10, MYO18A, MYO19, MYO1B, MYO1C, MYO5A,
MYO5B, MYO6, MYOM3, MYORG, MYRFL, MYT1, N4BP2L2, NAA10, NAA15, NAA30, NADK, NAE1, NAMPT, NANOS1, NAP1L5, NAPA, NAPRT, NAT1, NAV1, NAV2, NBPF3, NBPF4, NBR2, NDEL1, NDFIP1,
NDUFA3, NDUFA8, NEBL, NECTIN2, NECTIN3, NEDD1, NEDD9, NEIL2, NEK1, NEK2, NEK6, NEMF, NES, NETO2, NFATC2IP, NFATC3, NFIA, NFIB, NFIL3, NFKBIZ, NGDN, NGFR, NHERF1, NHS, NHSL1,
NHSL3, NIBAN1, NIBAN2, NID1, NINJ2, NIP7, NIPAL2, NIPAL3, NIPSNAP2, NKAIN1, NKAP, NKD1, NKX3-1, NMB, NME3, NME4, NME7, NMI, NMNAT3, NMUR2, NNMT, NNT, NOB1, NOL4L, NOTUM,
NOXO1, NPDC1, NPEPPS, NPHP3, NPNT, NPTN, NPW, NR0B2, NR1H3, NR2F2, NR3C1, NR5A2, NRBP2, NRDE2, NREP, NRGN, NRIP1, NRIP3, NRN1, NRP2, NSD3, NSDHL, NSMCE2, NSUN4, NT5DC1,
NT5E, NTAQ1, NTN4, NUCB2, NUDT13, NUDT4, NUP58, NUP62, NUP88, NUP93, OAS1, OAS3, OASL, OAT, OBSL1, OGG1, OGT, OPA1, OPA3, OPN3, OSBPL1A, OSBPL5, OTUD1, OTULINL, OVOL1,
OXCT1, P2RX5, P2RY2, P4HA2, PACSIN3, PADI1, PADI2, PAK6, PALD1, PALLD, PALM2AKAP2, PALS2, PAN3, PANX1, PAPOLA, PAPSS1, PAPSS2, PAQR3, PAQR5, PARD3, PARD6B, PARG, PARP12, PARP14, PARP2,
PARP4, PARP9, PARVB, PAX6, PBK, PBX3, PCCA, PCGF6, PCK2, PCM1, PCMT1, PCMTD2, PCNX4, PCSK6, PCSK9, PCYT1B, PDCD4, PDCD6, PDE4A, PDE4D, PDE4DIP, PDF, PDGFA, PDGFC, PDIA3,
PDIA6, PDK1, PDK3, PDK4, PDLIM1, PDLIM4, PDLIM5, PDP1, PDP2, PDS5B, PDXK, PDZK1IP1, PEG10, PELI1, PELO, PELP1, PEX11A, PEX11B, PFAS, PFKFB4, PFN2, PGAP3, PGAP4, PGBD1, PGCKA1,
PGRMC2, PHACTR2, PHACTR3, PHC3, PHF10, PHF13, PHF14, PHF20L1, PHF6, PHGDH, PHLDA1, PHLDB2, PHLPP2, PHYHIPL, PI3, PI4KA, PIAS3, PIGA, PIGK, PIGV, PIK3AP1, PIK3CD, PIK3R1, PIP5K1B, PIR,
PITPNC1, PITRM1, PITX2, PKIA, PKIG, PKP4, PLA2G4A, PLAAT3, PLAAT4, PLAC8, PLAGL1, PLAU, PLAUR, PLCG1, PLCL2, PLCXD2, PLEKHA6, PLEKHG1, PLEKHG6, PLEKHO1, PLIN2, PLK2, PLLP, PLOD2, PLPBP,
PLPP1, PLPP3, PLS3, PLSCR1, PLXNA1, PLXNA2, PLXNA3, PLXNB2, PMAIP1, PMEPA1, PNISR, PNPLA3, PODXL, POF1B, POGLUT2, POGLUT3, POLA1, POLB, POLD4, POLR1D, POLR1E, POMP, PON3, POPDC3, PORCN,
PPA2, PPARA, PPARD, PPARG, PPCS, PPFIBP2, PPIC, PPID, PPIL4, PPL, PPM1A, PPP1R2, PPP1R3D, PPP2R2C, PPP3CA, PRCP, PRDM1, PRDM11, PRDX4, PREPL, PREX1, PRF1, PRIM1, PRIMPOL, PRKACB,
PRKAR1B, PRKCA, PRKCE, PRKCH, PRKD2, PRMT5, PRMT7, PROCR, PROM1, PROM2, PROS1, PROX1, PRPF8, PRPS2, PRR15L, PRRG4, PRSS1, PRSS23, PRSS3, PRSS8, PRTFDC1, PRXL2A, PRXL2B, PS1TP4, PSAP,
PSAT1, PSENEN, PSMB9, PSMD11, PSPH, PSTPIP2, PTER, PTGR1, PTGR3, PTGS1, PTGS2, PTHLH, PTK2, PTK6, PTPN13, PTPRB, PTPRF, PTPRH, PTPRN2, PTPRO, PTPRZ1, PUDP, PURB, PVR, PVT1,
PWWP2B, PWWP3B, PXDC1, PXK, PXYLP1, PYCARD, PYGB, PYGL, QDPR, QKI, QPCT, QPRT, R3HCC1, RAB11A, RAB11FIP1, RAB11FIP4, RAB15, RAB25, RAB27B, RAB2A, RAB30, RAB31, RAB3D, RAB3IP, RAB40B,
RAB7B, RAB9A, RABAC1, RABEP1, RABGAP1L, RABL6, RAD21, RAD50, RAD51C, RAD52, RAD54B, RALB, RALGPS2, RANBP10, RANGRF, RAP1GAP, RAP2A, RAPGEF4, RAPGEF5, RARA, RARRES1, RASA1, RASA4, RASEF, RASSF3,
RASSF5, RASSF6, RBKS, RBM20, RBMX2, RBP1, RBP4, RC3H2, RDH13, RECQL, REG4, REN, RFC4, RFFL, RFLNB, RFWD3, RGL1, RGL2, RGMA, RGS2, RGS3, RHBDF1, RHBDL2, RHEB, RHEBL1,
RHOQ, RHOU, RIGI, RIMBP2, RIN3, RIOK2, RIPK3, RIPOR1, RLN2, RMND1, RMST, RNASE4, RNASEL, RNASET2, RND3, RNF114, RNF135, RNF139, RNF141, RNF157, RNF170, RNF183, RNF20, RNF32, RNF43,
RNLS, RNMT, ROBO1, ROR1, RPAIN, RPGR, RPL23, RPL37, RPL5, RPS23, RPS6KA2, RPUSD3, RPUSD4, RRAGD, RRAS, RRP1B, RSL1D1, RSPH1, RTL3, RTN3, RTN4R, RUNX1, RUNX2, RUNX3, RWDD1,
RWDD2B, RXRA, S100A14, S100A2, S100A3, S100P, SACK1A, SACK1B, SACK1H, SACS, SAMD9, SAP30, SARAF, SARS1, SAT1, SAT2, SATB1, SBK1, SBSPON, SCARB2, SCD5, SCEL, SCG2, SCHIP1, SCML1,
SCN5A, SCNN1A, SCO1, SCRN2, SCRN3, SDC1, SDCBP, SDCBP2, SDR16C5, SEC14L4, SEC16B, SEC22A, SEC22C, SEC24B, SEC24D, SELENOT, SELENOW, SEMA3A, SEMA3C, SEMA3F, SEMA4B, SEMA4C, SEMA4D, SEMA4F, SEMA4G,
SEPTIN6, SERAC1, SERF1A, SERGEF, SERINC2, SERINC5, SERP2, SERPINA1, SERPINB3, SERPINB5, SERPINB8, SERPINE1, SERPINF1, SERPINI1, SERTAD1, SERTAD2, SERTAD3, SESN2, SESN3, SETD7, SETDB2, SF3A3, SF3B3, SFTA2, SFXN3,
SGCE, SGK1, SGK2, SGPP2, SGSM3, SH2B3, SH3BGRL3, SH3BP2, SH3BP5, SH3KBP1, SH3TC2, SH3YL1, SHANK2, SHH, SHMT2, SHPRH, SHROOM2, SIAE, SIGIRR, SIM2, SIPA1L1, SIPA1L2, SIPA1L3, SIVA1, SIX1,
SKIL, SLC10A3, SLC11A2, SLC12A2, SLC16A10, SLC16A4, SLC16A5, SLC16A6, SLC16A9, SLC17A5, SLC18A2, SLC1A1, SLC22A15, SLC23A3, SLC25A1, SLC25A14, SLC25A4, SLC25A40, SLC25A53, SLC26A2, SLC27A5, SLC28A3, SLC2A3, SLC2A4RG, SLC30A7,
SLC35D3, SLC35G2, SLC37A1, SLC38A2, SLC38A5, SLC39A14, SLC39A6, SLC40A1, SLC41A2, SLC43A1, SLC43A3, SLC44A1, SLC44A2, SLC44A4, SLC45A4, SLC49A4, SLC52A2, SLC52A3, SLC66A2, SLC66A3, SLC67A1, SLC6A8, SLC7A1, SLC7A2, SLC7A5,
SLC7A6OS, SLC7A7, SLC7A8, SLFN5, SLITRK6, SLX9, SMAD3, SMAD5, SMAD6, SMAD7, SMARCA1, SMARCA2, SMARCE1, SMCO4, SMIM11, SMIM3, SMOC2, SMPD3, SMPDL3B, SMTN, SMURF1, SMYD3, SNAI2, SNAPC1, SNAPC5,
SNCG, SNHG10, SNHG29, SNHG5, SNX1, SNX10, SNX25, SNX5, SNX9, SOAT1, SOCS2, SOCS5, SOCS6, SORBS1, SORBS2, SOSTDC1, SOWAHC, SOX2, SOX8, SP110, SP5, SPA17, SPAG16, SPAG4, SPAG7,
SPATA7, SPDEF, SPINK1, SPINK5, SPINT1, SPINT2, SPON2, SPPL2A, SPRING1, SPRR1A, SPRR1B, SPRR3, SPRY2, SPTLC2, SQLE, SQSTM1, SRC, SRI, SRR, SS18L1, SSBP2, SSH3, SSPN, ST14, ST20-AS1,
ST3GAL1, ST3GAL4, ST3GAL5, ST6GAL1, STAP2, STARD10, STARD13, STAT3, STAT6, STC2, STEAP1, STEAP2, STEAP4, STK17B, STK38L, STK39, STMN1, STMN3, STON2, STRADB, STS, STX5, STX8, STXBP6, STYK1,
SUCO, SULF2, SULT2B1, SUPV3L1, SYNE2, SYNE3, SYPL1, SYT1, SYTL2, TAB3, TACC1, TACSTD2, TAF9B, TAGLN, TAGLN2, TANC2, TANGO2, TANK, TAPBP, TARS1, TATDN1, TBC1D1, TBC1D16, TBC1D17, TBC1D2,
TBC1D3, TBC1D4, TBC1D5, TBC1D9, TBX3, TBXT, TC2N, TCEA2, TCEAL1, TCEAL4, TCEAL8, TCF3, TCFL5, TCN1, TCP1, TCTA, TEAD2, TEAD3, TEAD4, TEF, TERF2, TERF2IP, TESC, TET1, TFAM,
TFB1M, TFCP2L1, TFDP1, TFEB, TFF1, TFF3, TFPI, TFPT, TGDS, TGFB1I1, TGFB2, TGFBR3, TGM2, TGOLN2, TH, THBS1, THSD1, THSD4, THYN1, TIAM1, TIGD2, TIMM22, TIMM44, TIMP2, TIMP4,
TJP1, TJP2, TJP3, TLCD1, TLE1, TLE4, TLR4, TM4SF4, TM6SF1, TM7SF2, TM7SF3, TMBIM1, TMBIM4, TMC4, TMC5, TMCC1, TMCO4, TMED3, TMED5, TMED8, TMEFF1, TMEM107, TMEM125, TMEM139, TMEM141,
TMEM154, TMEM165, TMEM176A, TMEM176B, TMEM187, TMEM237, TMEM242, TMEM243, TMEM259, TMEM268, TMEM45A, TMEM45B, TMEM47, TMEM51, TMEM54, TMEM62, TMEM65, TMEM87A, TMEM92, TMF1, TMOD3, TMPRSS3, TMPRSS4, TMT1A, TMX4,
TNFAIP2, TNFAIP8, TNFRSF10B, TNFRSF12A, TNFRSF19, TNFRSF1B, TNFRSF21, TNFSF10, TNIK, TNKS, TNS3, TNS4, TOGARAM1, TOX2, TOX3, TP53TG1, TPCN2, TPD52L1, TPM2, TPP2, TPPP, TPPP3, TPRA1, TPRG1L, TPST1,
TPST2, TRAF4, TRAF5, TRAK1, TRAK2, TRAM2, TRAPPC10, TRAPPC2, TRAPPC6A, TRBV19, TRBV21-1, TREX1, TRIB1, TRIB2, TRIB3, TRIM16, TRIM29, TRIM31, TRIM32, TRIM34, TRIM36, TRIM4, TRIP6, TRMT11, TRNT1,
TRPM2, TRPM4, TRPS1, TRPV2, TRPV6, TSC22D2, TSEN15, TSEN34, TSHZ1, TSNARE1, TSPAN1, TSPAN12, TSPAN14, TSPAN3, TSPAN31, TSPAN6, TSPAN8, TSR1, TTC17, TTC33, TTC39A, TTC7B, TTC8, TTC9, TTK,
TTL, TUBA1A, TUBB2B, TUBB6, TUBE1, TUSC1, TXNDC16, TXNDC17, TXNL4B, TYW2, UACA, UBE2D3, UBE2E2, UBE2H, UBE2L6, UBL3, UBL4A, UBR1, UBR4, UCA1, UCP2, UFSP2, UGCG, UGT1A10, UGT1A6,
UGT1A8, UGT8, UPF2, UPF3B, UPK3B, UPP1, UROD, USF3, USP11, USP12, USP13, USP18, USP25, USP31, USP47, USP54, UST, UTP23, UTP4, UTRN, UVSSA, UXS1, VAMP1, VAMP3, VANGL1,
VASP, VDAC3, VEGFA, VIL1, VIM, VIPR1, VLDLR, VNN1, VOPP1, VPS13A, VRK2, VRK3, VSIG1, VSIG2, VSNL1, VWA1, VWA5A, WASF1, WASF3, WASHC2A, WASHC5, WASL, WDFY2, WDFY3, WDHD1,
WDR35, WDR4, WDR59, WDR72, WFDC2, WHAMM, WIPF1, WIPF2, WNT10A, WNT11, WNT3, WRAP53, WRN, WT1, WWC1, WWC2, WWOX, WWP1, WWTR1, XCL1, XCL2, XIST, XK, XPR1, XRN2,
YPEL2, YTHDF3, ZBED2, ZBTB10, ZBTB21, ZBTB7C, ZC2HC1A, ZC3H12A, ZC3H8, ZC3HAV1, ZC4H2, ZCCHC2, ZCCHC24, ZDHHC2, ZFP1, ZFP30, ZFP36, ZFP36L2, ZFP90, ZHX1, ZNF124, ZNF134, ZNF174, ZNF182, ZNF185,
ZNF19, ZNF207, ZNF211, ZNF22, ZNF232, ZNF239, ZNF26, ZNF260, ZNF264, ZNF273, ZNF274, ZNF280C, ZNF292, ZNF302, ZNF331, ZNF33B, ZNF367, ZNF395, ZNF420, ZNF430, ZNF468, ZNF488, ZNF512, ZNF529, ZNF530,
ZNF548, ZNF550, ZNF551, ZNF552, ZNF559, ZNF565, ZNF567, ZNF572, ZNF573, ZNF586, ZNF587, ZNF589, ZNF618, ZNF654, ZNF655, ZNF697, ZNF711, ZNF91, ZNFX1, ZNRF1, ZNRF2, ZP3, ZUP1, ZXDB

Study: PMID:20726797
